# L-lysine catabolic process to acetyl-CoA via L-pipecolate (GO:0033514)

Organism: Homo sapiens
Source: miEAA, GO Annotations indirect mature

microRNAs (1):
- hsa-miR-197-3p
